Organism: Homo sapiens
Source: Rat Genome Database disease ontology annotations (part 1 of 5)
Evidence codes: HEP high-throughput expression pattern; IAGP association of genotype and phenotype

Genes annotated directly (484):
- AARS1: IAGP from ClinVar; IAGP from ClinVar PMID:25741868; IAGP from ClinVar PMID:28492532
- AARS2: IAGP from ClinVar; IAGP from ClinVar PMID:25741868
- ABCB6: IAGP from ClinVar; IAGP from ClinVar PMID:25741868
- ABCC4 (ATP binding cassette subfamily C member 4 (PEL blood group)): IAGP from ClinVar; IAGP from ClinVar PMID:25741868
- ABCD4: IAGP from ClinVar; IAGP from ClinVar PMID:25741868
- ACAD9: IAGP from ClinVar; IAGP from ClinVar PMID:25741868
- ACO1: IAGP from ClinVar; IAGP from ClinVar PMID:25741868
- ACO2: IAGP from ClinVar; IAGP from ClinVar PMID:25741868
- ACTG1: IAGP from ClinVar; IAGP from ClinVar PMID:24033266
- ACTN4 (actinin alpha 4): IAGP from ClinVar; IAGP from ClinVar PMID:25741868
- ACVRL1: IAGP from ClinVar; IAGP from ClinVar PMID:25741868
- ADA2: IAGP from ClinVar; IAGP from ClinVar PMID:16199547
- ADAMTS10: IAGP from ClinVar; IAGP from ClinVar PMID:25741868
- ADAMTS13: IAGP from ClinVar; IAGP from ClinVar PMID:25741868
- ADAMTS9: IAGP from ClinVar; IAGP from ClinVar PMID:28492532
- ADD3: IAGP from ClinVar; IAGP from ClinVar PMID:28492532
- ADK: IAGP from ClinVar; IAGP from ClinVar PMID:28492532
- AEBP1: IAGP from ClinVar; IAGP from ClinVar PMID:25741868
- AGK: IAGP from ClinVar; IAGP from ClinVar PMID:28492532
- AGRN: IAGP from ClinVar; IAGP from ClinVar PMID:25741868
- AIP (AHR interacting HSP90 co-chaperone): IAGP from ClinVar; IAGP from ClinVar PMID:22720333; IAGP from ClinVar PMID:28492532
- AK2: IAGP from ClinVar; IAGP from ClinVar PMID:28492532
- AKAP9 (A-kinase anchoring protein 9): IAGP from ClinVar; IAGP from ClinVar PMID:23861362
- ALDH18A1: IAGP from ClinVar; IAGP from ClinVar PMID:25741868; IAGP from ClinVar PMID:28492532
- ALDH7A1: IAGP from ClinVar; IAGP from ClinVar PMID:25741868
- ALG1: IAGP from ClinVar; IAGP from ClinVar PMID:25741868
- ALPK3: IAGP from ClinVar; IAGP from ClinVar PMID:21441111; IAGP from ClinVar PMID:24033266
- ALPL: IAGP from ClinVar; IAGP from ClinVar PMID:10679946
- ALS2: IAGP from ClinVar; IAGP from ClinVar PMID:25741868
- AMPD2: IAGP from ClinVar; IAGP from ClinVar PMID:25741868
- ANKRD26: IAGP from ClinVar; IAGP from ClinVar PMID:25741868
- ANKS3: IAGP from ClinVar; IAGP from ClinVar PMID:25741868
- ANXA11: IAGP from ClinVar; IAGP from ClinVar PMID:25741868
- AP4M1 (adaptor related protein complex 4 subunit mu 1): IAGP from ClinVar; IAGP from ClinVar PMID:25741868; IAGP from ClinVar PMID:28492532
- ARHGEF28: IAGP from ClinVar; IAGP from ClinVar PMID:25741868
- ARID1B: IAGP from ClinVar; IAGP from ClinVar PMID:18414213
- ARSA: IAGP from ClinVar; IAGP from ClinVar PMID:25741868
- ARVCF: IAGP from ClinVar; IAGP from ClinVar PMID:25741868
- ASAH1: IAGP from ClinVar; IAGP from ClinVar PMID:24164096
- ATL1: IAGP from ClinVar; IAGP from ClinVar PMID:25741868
- ATP2A1: IAGP from ClinVar; IAGP from ClinVar PMID:25741868
- ATP2B4: IAGP from ClinVar; IAGP from ClinVar PMID:25741868
- ATP6V0A2: IAGP from ClinVar; IAGP from ClinVar PMID:25741868
- ATP7B: IAGP from ClinVar; IAGP from ClinVar PMID:25741868
- B4GALNT1 (beta-1,4-N-acetyl-galactosaminyltransferase 1): IAGP from ClinVar; IAGP from ClinVar PMID:25741868
- B9D1: IAGP from ClinVar; IAGP from ClinVar PMID:25741868
- BARD1: IAGP from ClinVar PMID:28492532
- BBS2: IAGP from ClinVar; IAGP from ClinVar PMID:25741868
- BBS5: IAGP from ClinVar; IAGP from ClinVar PMID:25741868
- BIRC3: IAGP from ClinVar | exacerbates, HEP PMID:31964418
- BRAT1: IAGP from ClinVar; IAGP from ClinVar PMID:25741868
- BRD2: IAGP from ClinVar; IAGP from ClinVar PMID:28492532
- BRIP1: IAGP from ClinVar; IAGP from ClinVar PMID:18414782
- C1QC: IAGP from ClinVar; IAGP from ClinVar PMID:25741868
- C2CD3: IAGP from ClinVar; IAGP from ClinVar PMID:25741868
- C3: IAGP from ClinVar; IAGP from ClinVar PMID:25741868
- C7: IAGP from ClinVar; IAGP from ClinVar PMID:17576681
- CARD11: IAGP from ClinVar; IAGP from ClinVar PMID:25741868
- CARD14: IAGP from ClinVar; IAGP from ClinVar PMID:24033266; IAGP from ClinVar PMID:25741868
- CARD9: IAGP from ClinVar; IAGP from ClinVar PMID:28492532
- CAST: IAGP from ClinVar; IAGP from ClinVar PMID:25741868
- CCDC50: IAGP from ClinVar PMID:25741868
- CCDC78: IAGP from ClinVar; IAGP from ClinVar PMID:28492532
- CDC14A: IAGP from ClinVar; IAGP from ClinVar PMID:24033266
- CDH1: IAGP from ClinVar; IAGP from ClinVar PMID:30311375
- CDH23: IAGP from ClinVar; IAGP from ClinVar PMID:28492532
- CDH3: IAGP from ClinVar; IAGP from ClinVar PMID:28492532
- CDHR1: IAGP from ClinVar; IAGP from ClinVar PMID:25741868
- CDK20: IAGP from ClinVar; IAGP from ClinVar PMID:25741868
- CDK5RAP2: IAGP from ClinVar; IAGP from ClinVar PMID:25741868
- CELSR2: IAGP from ClinVar; IAGP from ClinVar PMID:28492532
- CEP290: IAGP from ClinVar; IAGP from ClinVar PMID:25741868
- CFAP418: IAGP from ClinVar; IAGP from ClinVar PMID:28492532
- CFD: IAGP from ClinVar PMID:17576681
- CHCHD10: IAGP from ClinVar PMID:25741868
- CHD1L (chromodomain helicase DNA binding protein 1 like): IAGP from ClinVar; IAGP from ClinVar PMID:28492532
- CHD7: IAGP from ClinVar; IAGP from ClinVar PMID:25741868
- CHRNA4: IAGP from ClinVar PMID:28492532
- CIT: IAGP from ClinVar; IAGP from ClinVar PMID:25741868
- CLCN1: IAGP from ClinVar PMID:17932099
- CLCN7: IAGP from ClinVar; IAGP from ClinVar PMID:28492532
- CLCNKB: IAGP from ClinVar; IAGP from ClinVar PMID:25741868
- CLDN19: IAGP from ClinVar PMID:25741868
- CLTCL1: IAGP from ClinVar; IAGP from ClinVar PMID:22511880
- CNTN4 (contactin 4): IAGP from ClinVar; IAGP from ClinVar PMID:25741868
- CNTNAP1 (contactin associated protein 1): IAGP from ClinVar; IAGP from ClinVar PMID:25741868
- COG2: IAGP from ClinVar; IAGP from ClinVar PMID:25741868
- COG4: IAGP from ClinVar; IAGP from ClinVar PMID:28492532
- COG6: IAGP from ClinVar; IAGP from ClinVar PMID:28492532
- COL12A1: IAGP from ClinVar; IAGP from ClinVar PMID:25741868
- COL13A1: IAGP from ClinVar; IAGP from ClinVar PMID:25741868
- COL1A1: IAGP from ClinVar; IAGP from ClinVar PMID:11317364; IAGP from ClinVar PMID:16879195; 2 more
- COL1A2: IAGP from ClinVar; IAGP from ClinVar PMID:25741868; IAGP from ClinVar PMID:28492532
- COL4A1: IAGP from ClinVar; IAGP from ClinVar PMID:22522439; IAGP from ClinVar PMID:25741868
- COL4A2: IAGP from ClinVar; IAGP from ClinVar PMID:22209247; IAGP from ClinVar PMID:25741868
- COL4A4: IAGP from ClinVar; IAGP from ClinVar PMID:24033266
- COL4A5: IAGP from ClinVar; IAGP from ClinVar PMID:10094548
- COL6A1: IAGP from ClinVar; IAGP from ClinVar PMID:25741868
- COL6A2 (collagen type VI alpha 2 chain): IAGP from ClinVar; IAGP from ClinVar PMID:12840783; IAGP from ClinVar PMID:15689448
- COL6A3: IAGP from ClinVar; IAGP from ClinVar PMID:24033266
- COL7A1 (collagen type VII alpha 1 chain): IAGP from ClinVar; IAGP from ClinVar PMID:19814614
- COL9A2: IAGP from ClinVar; IAGP from ClinVar PMID:17576681; IAGP from ClinVar PMID:25741868
- COPB2: IAGP from ClinVar; IAGP from ClinVar PMID:17576681
- COQ8B: IAGP from ClinVar; IAGP from ClinVar PMID:25741868
- COX10: IAGP from ClinVar PMID:22592081
- CPT1A: IAGP from ClinVar; IAGP from ClinVar PMID:17576681
- CPT2: IAGP from ClinVar; IAGP from ClinVar PMID:10090476
- CRISPLD2: IAGP from ClinVar; IAGP from ClinVar PMID:25741868
- CSDE1 (cold shock domain containing E1): IAGP from ClinVar; IAGP from ClinVar PMID:28492532
- CSF3R: IAGP from ClinVar; IAGP from ClinVar PMID:23604229
- CTPS1: IAGP from ClinVar; IAGP from ClinVar PMID:17576681; IAGP from ClinVar PMID:25741868
- CUBN: IAGP from ClinVar; IAGP from ClinVar PMID:22277662; IAGP from ClinVar PMID:25741868
- CYP21A2: IAGP from ClinVar; IAGP from ClinVar PMID:12213891
- DCTN1: IAGP from ClinVar; IAGP from ClinVar PMID:19506225
- DDX11: IAGP from ClinVar; IAGP from ClinVar PMID:28492532
- DEPDC5: IAGP from ClinVar; IAGP from ClinVar PMID:25741868
- DHODH: IAGP from ClinVar; IAGP from ClinVar PMID:25741868
- DICER1: IAGP from ClinVar; IAGP from ClinVar PMID:25741868; IAGP from ClinVar PMID:28492532
- DLD: IAGP from ClinVar; IAGP from ClinVar PMID:25741868; IAGP from ClinVar PMID:28492532
- DMD: IAGP from ClinVar PMID:18583217
- DNAAF1: IAGP from ClinVar; IAGP from ClinVar PMID:16199547
- DNAH11: IAGP from ClinVar; IAGP from ClinVar PMID:25741868
- DNAJC13: IAGP from ClinVar; IAGP from ClinVar PMID:25393719
- DNHD1 (dynein heavy chain domain 1): IAGP from ClinVar; IAGP from ClinVar PMID:16199547
- DNMT1: IAGP from ClinVar; IAGP from ClinVar PMID:25741868; IAGP from ClinVar PMID:28492532
- DOCK8 (dedicator of cytokinesis 8): IAGP from ClinVar; IAGP from ClinVar PMID:24033266
- DPYD: IAGP from ClinVar; IAGP from ClinVar PMID:10071185
- DRC4: IAGP from ClinVar; IAGP from ClinVar PMID:28492532
- DRD4: IAGP from ClinVar PMID:10654656
- DSCAML1: IAGP from ClinVar; IAGP from ClinVar PMID:25741868
- DSE: IAGP from ClinVar; IAGP from ClinVar PMID:25741868
- DSG2: IAGP from ClinVar PMID:24033266
- DSP: IAGP from ClinVar; IAGP from ClinVar PMID:16199547
- DYNC2H1: IAGP from ClinVar; IAGP from ClinVar PMID:25741868
- DYNC2I2: IAGP from ClinVar; IAGP from ClinVar PMID:28492532
- DYSF: IAGP from ClinVar; IAGP from ClinVar PMID:25741868; IAGP from ClinVar PMID:28492532
- EFEMP2: IAGP from ClinVar; IAGP from ClinVar PMID:25741868
- EGF: IAGP from ClinVar; IAGP from ClinVar PMID:25741868
- EGLN3: IAGP from ClinVar PMID:25741868
- EHHADH: IAGP from ClinVar; IAGP from ClinVar PMID:25741868
- EIF2B2: IAGP from ClinVar; IAGP from ClinVar PMID:25741868
- ELAC2: IAGP from ClinVar; IAGP from ClinVar PMID:17576681
- EOGT: IAGP from ClinVar; IAGP from ClinVar PMID:25741868
- EPHB4: IAGP from ClinVar; IAGP from ClinVar PMID:25741868
- EPS8: IAGP from ClinVar; IAGP from ClinVar PMID:25741868
- ERCC2: IAGP from ClinVar; IAGP from ClinVar PMID:15982307
- ERCC4: IAGP from ClinVar; IAGP from ClinVar PMID:25741868
- ERCC6: IAGP from ClinVar; IAGP from ClinVar PMID:28492532
- ESPN: IAGP from ClinVar; IAGP from ClinVar PMID:28492532
- ETFB (electron transfer flavoprotein subunit beta): IAGP from ClinVar; IAGP from ClinVar PMID:28492532
- EXO1: IAGP from ClinVar; IAGP from ClinVar PMID:28492532
- EXT2: IAGP from ClinVar; IAGP from ClinVar PMID:10679937
- EZH2: IAGP from ClinVar; IAGP from ClinVar PMID:28492532
- F12: IAGP from ClinVar; IAGP from ClinVar PMID:17576681
- F5: IAGP from ClinVar PMID:28492532
- FAH: IAGP from ClinVar; IAGP from ClinVar PMID:11278491
- FAN1: IAGP from ClinVar; IAGP from ClinVar PMID:28492532
- FANCA: IAGP from ClinVar; IAGP from ClinVar PMID:15643609
- FAT1: IAGP from ClinVar; IAGP from ClinVar PMID:28492532
- FBLN5: IAGP from ClinVar; IAGP from ClinVar PMID:25741868
- FBN2: IAGP from ClinVar; IAGP from ClinVar PMID:28492532
- FBN3 (fibrillin 3): IAGP from ClinVar; IAGP from ClinVar PMID:17576681
- FDXR: IAGP from ClinVar; IAGP from ClinVar PMID:25741868
- FH: IAGP from ClinVar; IAGP from ClinVar PMID:28492532
- FLAD1: IAGP from ClinVar; IAGP from ClinVar PMID:25741868
- FLNB: IAGP from ClinVar; IAGP from ClinVar PMID:25741868
- FLT4: IAGP from ClinVar; IAGP from ClinVar PMID:25741868
- FMN1: IAGP from ClinVar; IAGP from ClinVar PMID:25741868
- FN1: IAGP from ClinVar; IAGP from ClinVar PMID:25741868
- FRAS1: IAGP from ClinVar; IAGP from ClinVar PMID:25741868; IAGP from ClinVar PMID:28492532
- FREM1: IAGP from ClinVar; IAGP from ClinVar PMID:25736269; IAGP from ClinVar PMID:25741868
- FYB1: IAGP from ClinVar; IAGP from ClinVar PMID:25741868
- GAA: IAGP from ClinVar; IAGP from ClinVar PMID:11071489; IAGP from ClinVar PMID:22644586
- GALNS: IAGP from ClinVar; IAGP from ClinVar PMID:28492532
- GANAB: IAGP from ClinVar; IAGP from ClinVar PMID:25741868
- GARS1: IAGP from ClinVar; IAGP from ClinVar PMID:16199547
- GCK: IAGP from ClinVar; IAGP from ClinVar PMID:27269892
- GDI1: IAGP from ClinVar; IAGP from ClinVar PMID:25741868
- GFM2: IAGP from ClinVar; IAGP from ClinVar PMID:28492532
- GJB2: IAGP from ClinVar; IAGP from ClinVar PMID:16077952
- GLDC: IAGP from ClinVar; IAGP from ClinVar PMID:25741868
- GLIS2: IAGP from ClinVar; IAGP from ClinVar PMID:25741868
- GLUD1: IAGP from ClinVar; IAGP from ClinVar PMID:25741868
- GPT2: IAGP from ClinVar; IAGP from ClinVar PMID:25741868
- GRHL2: IAGP from ClinVar; IAGP from ClinVar PMID:24033266
- GRIA3: IAGP from ClinVar; IAGP from ClinVar PMID:25741868
- GRM1: IAGP from ClinVar PMID:23376243
- GUCY2C: IAGP from ClinVar; IAGP from ClinVar PMID:25741868
- HACE1: IAGP from ClinVar; IAGP from ClinVar PMID:25741868
- HAL: IAGP from ClinVar; IAGP from ClinVar PMID:28492532
- HARS1 (histidyl-tRNA synthetase 1): IAGP from ClinVar; IAGP from ClinVar PMID:24033266
- HGF: IAGP from ClinVar; IAGP from ClinVar PMID:25741868
- HIRA: IAGP from ClinVar; IAGP from ClinVar PMID:25741868; IAGP from ClinVar PMID:28492532
- HK1: IAGP from ClinVar; IAGP from ClinVar PMID:25741868
- HLCS (holocarboxylase synthetase): IAGP from ClinVar; IAGP from ClinVar PMID:10653324
- HOGA1: IAGP from ClinVar PMID:17576681; IAGP from ClinVar PMID:22391140
- HOMER2: IAGP from ClinVar; IAGP from ClinVar PMID:25741868
- HPS1: IAGP from ClinVar; IAGP from ClinVar PMID:25741868
- HPS5: IAGP from ClinVar; IAGP from ClinVar PMID:25741868
- HSD17B4: IAGP from ClinVar; IAGP from ClinVar PMID:25741868
- HSPG2: IAGP from ClinVar; IAGP from ClinVar PMID:17576681; IAGP from ClinVar PMID:26467025
- HYCC1: IAGP from ClinVar; IAGP from ClinVar PMID:25741868
- IBA57: IAGP from ClinVar; IAGP from ClinVar PMID:28492532
- IFT122: IAGP from ClinVar; IAGP from ClinVar PMID:28492532
- IFT172: IAGP from ClinVar; IAGP from ClinVar PMID:25741868; IAGP from ClinVar PMID:28492532
- IFT74: IAGP from ClinVar PMID:28492532
- IFT81: IAGP from ClinVar; IAGP from ClinVar PMID:25741868
- IKBKB: IAGP from ClinVar; IAGP from ClinVar PMID:28492532
- IL12RB1: IAGP from ClinVar; IAGP from ClinVar PMID:28492532
- IL21R (interleukin 21 receptor): IAGP from ClinVar; IAGP from ClinVar PMID:28492532
- INVS: IAGP from ClinVar; IAGP from ClinVar PMID:25741868
- ITGA3: IAGP from ClinVar; IAGP from ClinVar PMID:25741868
- ITGB4: IAGP from ClinVar; IAGP from ClinVar PMID:25741868
- ITPR1 (inositol 1,4,5-trisphosphate receptor type 1): IAGP from ClinVar; IAGP from ClinVar PMID:28492532
- ITSN2: IAGP from ClinVar; IAGP from ClinVar PMID:28492532
- JAK3: IAGP from ClinVar; IAGP from ClinVar PMID:25741868
- JPH2: IAGP from ClinVar PMID:24033266
- KANK1 (KN motif and ankyrin repeat domains 1): IAGP from ClinVar; IAGP from ClinVar PMID:17576681; IAGP from ClinVar PMID:25741868
- KCNAB2: IAGP from ClinVar; IAGP from ClinVar PMID:28492532
- KCND3: IAGP from ClinVar; IAGP from ClinVar PMID:11310586
- KCNH2 (potassium voltage-gated channel subfamily H member 2): IAGP from ClinVar; IAGP from ClinVar PMID:10973849
- KCNJ5: IAGP from ClinVar; IAGP from ClinVar PMID:25741868
- KCNMA1: IAGP from ClinVar; IAGP from ClinVar PMID:28492532
- KCNT1 (potassium sodium-activated channel subfamily T member 1): IAGP from ClinVar; IAGP from ClinVar PMID:25741868
- KIF1C: IAGP from ClinVar; IAGP from ClinVar PMID:25741868
- KIF26B: IAGP from ClinVar; IAGP from ClinVar PMID:25741868
- KIF7: IAGP from ClinVar; IAGP from ClinVar PMID:25741868
- KMT2A: IAGP from ClinVar; IAGP from ClinVar PMID:28492532
- KMT2D: IAGP from ClinVar; IAGP from ClinVar PMID:25741868; IAGP from ClinVar PMID:28492532
- KMT2E: IAGP from ClinVar; IAGP from ClinVar PMID:25741868
- L1CAM: IAGP from ClinVar; IAGP from ClinVar PMID:25741868
- LACC1: IAGP from ClinVar PMID:25741868
- LAMA2: IAGP from ClinVar; IAGP from ClinVar PMID:17949279
- LAMA5: IAGP from ClinVar; IAGP from ClinVar PMID:25741868
- LAMB2: IAGP from ClinVar; IAGP from ClinVar PMID:15367484; IAGP from ClinVar PMID:20556798
- LARS1: IAGP from ClinVar; IAGP from ClinVar PMID:16199547
- LBR: IAGP from ClinVar; IAGP from ClinVar PMID:25741868
- LDB3 (LIM domain binding 3): IAGP from ClinVar; IAGP from ClinVar PMID:25741868
- LDLRAP1: IAGP from ClinVar PMID:28492532
- LIG1: IAGP from ClinVar; IAGP from ClinVar PMID:24033266
- LMAN1: IAGP from ClinVar; IAGP from ClinVar PMID:25741868
- LMF1: IAGP from ClinVar; IAGP from ClinVar PMID:25741868
- LMNA: IAGP from ClinVar; IAGP from ClinVar PMID:28492532
- LPIN2: IAGP from ClinVar; IAGP from ClinVar PMID:25741868
- LRBA: IAGP from ClinVar; IAGP from ClinVar PMID:25741868; IAGP from ClinVar PMID:28492532
- LRP2: IAGP from ClinVar; IAGP from ClinVar PMID:25741868
- LRP4: IAGP from ClinVar PMID:25741868
- LRP5: IAGP from ClinVar; IAGP from ClinVar PMID:11719191; IAGP from ClinVar PMID:15024691
- LRRK1: IAGP from ClinVar; IAGP from ClinVar PMID:16199547
- LSS: IAGP from ClinVar; IAGP from ClinVar PMID:17576681; IAGP from ClinVar PMID:25741868
- LTBP2: IAGP from ClinVar; IAGP from ClinVar PMID:28492532
- LTBP3: IAGP from ClinVar; IAGP from ClinVar PMID:25741868
- LTBP4 (latent transforming growth factor beta binding protein 4): IAGP from ClinVar; IAGP from ClinVar PMID:28492532
- LZTR1 (leucine zipper like post translational regulator 1): IAGP from ClinVar; IAGP from ClinVar PMID:16199547
- MAN2B1: IAGP from ClinVar; IAGP from ClinVar PMID:16199547
- MAP3K6: IAGP from ClinVar; IAGP from ClinVar PMID:25741868
- MAP4 (microtubule associated protein 4): IAGP from ClinVar; IAGP from ClinVar PMID:25741868
- MARS1: IAGP from ClinVar PMID:25741868
- MASP1: IAGP from ClinVar; IAGP from ClinVar PMID:28492532
- MCCC2: IAGP from ClinVar; IAGP from ClinVar PMID:25741868
- MED13L: IAGP from ClinVar; IAGP from ClinVar PMID:28492532
- MED23: IAGP from ClinVar; IAGP from ClinVar PMID:25741868
- MEGF8: IAGP from ClinVar; IAGP from ClinVar PMID:28492532
- MFN2: IAGP from ClinVar; IAGP from ClinVar PMID:16043786
- MMP19: IAGP from ClinVar; IAGP from ClinVar PMID:25741868
- MMP9: IAGP from ClinVar; IAGP from ClinVar PMID:28492532
- MOGS: IAGP from ClinVar PMID:28492532
- MORC2: IAGP from ClinVar; IAGP from ClinVar PMID:25741868
- MPZL2: IAGP from ClinVar; IAGP from ClinVar PMID:25741868
- MRPS34: IAGP from ClinVar; IAGP from ClinVar PMID:25741868
- MSH2 (mutS homolog 2): IAGP from ClinVar; IAGP from ClinVar PMID:10422993
- MTOR: IAGP from ClinVar; IAGP from ClinVar PMID:28492532
- MTRR: IAGP from ClinVar; IAGP from ClinVar PMID:25741868
- MUTYH: IAGP from ClinVar; IAGP from ClinVar PMID:28492532
- MVD: IAGP from ClinVar; IAGP from ClinVar PMID:25741868
- MVK: IAGP from ClinVar; IAGP from ClinVar PMID:16835861
- MYCBP2: IAGP from ClinVar; IAGP from ClinVar PMID:25741868
- MYH11: IAGP from ClinVar; IAGP from ClinVar PMID:25741868
- MYH14: IAGP from ClinVar; IAGP from ClinVar PMID:24033266; IAGP from ClinVar PMID:25741868; 1 more
- MYH9: IAGP from ClinVar; IAGP from ClinVar PMID:25741868; IAGP from ClinVar PMID:28492532
- MYLK: IAGP from ClinVar; IAGP from ClinVar PMID:28492532
- MYO6: IAGP from ClinVar; IAGP from ClinVar PMID:28492532
- MYO9B: IAGP from ClinVar; IAGP from ClinVar PMID:25741868
- MYT1: IAGP from ClinVar; IAGP from ClinVar PMID:28492532
- NAA50 (N-alpha-acetyltransferase 50, NatE catalytic subunit): IAGP from ClinVar; IAGP from ClinVar PMID:25741868
- NALCN: IAGP from ClinVar; IAGP from ClinVar PMID:25741868
- NBEA: IAGP from ClinVar; IAGP from ClinVar PMID:25741868
- NDRG1: IAGP from ClinVar; IAGP from ClinVar PMID:25741868
- NDUFAF5: IAGP from ClinVar PMID:25741868
- NDUFS2: IAGP from ClinVar; IAGP from ClinVar PMID:17576681
- NDUFS4: IAGP from ClinVar; IAGP from ClinVar PMID:25741868
- NDUFV1: IAGP from ClinVar; IAGP from ClinVar PMID:28492532
- NDUFV3: IAGP from ClinVar; IAGP from ClinVar PMID:24033266
- NEB: IAGP from ClinVar; IAGP from ClinVar PMID:25203624; IAGP from ClinVar PMID:25741868
- NEK1 (NIMA related kinase 1): IAGP from ClinVar; IAGP from ClinVar PMID:16199547
- NF1: IAGP from ClinVar; IAGP from ClinVar PMID:10712197; IAGP from ClinVar PMID:28492532
- NFKB2: IAGP from ClinVar; IAGP from ClinVar PMID:24033266
- NFKBIA: IAGP from ClinVar; IAGP from ClinVar PMID:17576681
- NOTCH1 (notch receptor 1): IAGP from ClinVar; IAGP from ClinVar PMID:15472075
- NOTCH2: IAGP from ClinVar; IAGP from ClinVar PMID:25741868
- NOTCH3: IAGP from ClinVar; IAGP from ClinVar PMID:20038773
- NPRL3: IAGP from ClinVar; IAGP from ClinVar PMID:25741868
- NSMF: IAGP from ClinVar; IAGP from ClinVar PMID:25741868
- NSUN2: IAGP from ClinVar; IAGP from ClinVar PMID:17576681
- NT5C3A: IAGP from ClinVar; IAGP from ClinVar PMID:25741868
- NTHL1: IAGP from ClinVar; IAGP from ClinVar PMID:25741868
- NUP93 (nucleoporin 93): IAGP from ClinVar; IAGP from ClinVar PMID:25741868
- NUS1: IAGP from ClinVar PMID:28492532
- OFD1 (OFD1 centriole and centriolar satellite protein): IAGP from ClinVar; IAGP from ClinVar PMID:25741868
- OGDH: IAGP from ClinVar; IAGP from ClinVar PMID:28492532
- OPTN: IAGP from ClinVar; IAGP from ClinVar PMID:17576681
- OSBPL2: IAGP from ClinVar; IAGP from ClinVar PMID:24033266
- P3H1 (prolyl 3-hydroxylase 1): IAGP from ClinVar; IAGP from ClinVar PMID:25741868; IAGP from ClinVar PMID:28492532
- PACS1: IAGP from ClinVar; IAGP from ClinVar PMID:25741868
- PALB2: IAGP from ClinVar; IAGP from ClinVar PMID:17200668
- PC: IAGP from ClinVar; IAGP from ClinVar PMID:28492532
- PDGFRB: IAGP from ClinVar; IAGP from ClinVar PMID:28492532
- PEX16: IAGP from ClinVar; IAGP from ClinVar PMID:11890679
- PGAP1: IAGP from ClinVar; IAGP from ClinVar PMID:25741868
- PGM2: IAGP from ClinVar; IAGP from ClinVar PMID:25741868
- PHF21A: IAGP from ClinVar; IAGP from ClinVar PMID:17576681
- PHGDH: IAGP from ClinVar; IAGP from ClinVar PMID:25741868; IAGP from ClinVar PMID:28492532
- PHKA2: IAGP from ClinVar; IAGP from ClinVar PMID:17689125
- PHKG2: IAGP from ClinVar; IAGP from ClinVar PMID:28492532
- PHYH: IAGP from ClinVar; IAGP from ClinVar PMID:25741868
- PIEZO1: IAGP from ClinVar; IAGP from ClinVar PMID:25741868
- PIGT: IAGP from ClinVar; IAGP from ClinVar PMID:25741868
- PIK3CD: IAGP from ClinVar; IAGP from ClinVar PMID:25741868
- PKD1: IAGP from ClinVar; IAGP from ClinVar PMID:25741868
- PKD2: IAGP from ClinVar PMID:25741868
- PKHD1: IAGP from ClinVar; IAGP from ClinVar PMID:12874454; IAGP from ClinVar PMID:25741868
- PLCB1: IAGP from ClinVar; IAGP from ClinVar PMID:25741868
- PLEC: IAGP from ClinVar; IAGP from ClinVar PMID:28492532
- PMM2 (phosphomannomutase 2): IAGP from ClinVar; IAGP from ClinVar PMID:17576681
- PMS1: IAGP from ClinVar; IAGP from ClinVar PMID:28492532
- PNKP: IAGP from ClinVar; IAGP from ClinVar PMID:20118933
- PNPLA2: IAGP from ClinVar; IAGP from ClinVar PMID:25741868
- PNPT1: IAGP from ClinVar; IAGP from ClinVar PMID:25741868
- POLE: IAGP from ClinVar; IAGP from ClinVar PMID:16199547; IAGP from ClinVar PMID:25741868
- POLG: IAGP from ClinVar; IAGP from ClinVar PMID:25741868
- POLR3A: IAGP from ClinVar; IAGP from ClinVar PMID:25741868
- POMT1: IAGP from ClinVar; IAGP from ClinVar PMID:18414213
- POR: IAGP from ClinVar; IAGP from ClinVar PMID:28492532
- POT1: IAGP from ClinVar; IAGP from ClinVar PMID:25741868; IAGP from ClinVar PMID:28492532
- PPP2R3A: IAGP from ClinVar; IAGP from ClinVar PMID:25741868
- PREPL: IAGP from ClinVar; IAGP from ClinVar PMID:16199547; IAGP from ClinVar PMID:25741868
- PRKRA (protein activator of interferon induced protein kinase EIF2AK2): IAGP from ClinVar; IAGP from ClinVar PMID:25741868
- PSAP: IAGP from ClinVar; IAGP from ClinVar PMID:25741868

Disease: ovarian serous cystadenocarcinoma
An ovary serous adenocarcinoma that has material basis in glandular epithelium, in which cystic accumulations of retained secretions are formed.
Identifier: DOID:5746
Parent terms: is a ovarian cystadenocarcinoma; is a ovary serous adenocarcinoma; is a Serous Cystadenoma
